# CAMK4 (calcium/calmodulin dependent protein kinase IV)

Organism: Homo sapiens
Source: KEA3, HIPPIE library
Content: binding partners from HIPPIE

Interacting proteins (24):
- HSP90AA1 (heat shock protein 90 alpha family class A member 1)
- RELA (RELA proto-oncogene, NF-kB subunit)
- ARHGEF7 (Rho guanine nucleotide exchange factor 7)
- PICALM (phosphatidylinositol binding clathrin assembly protein)
- NOS1 (nitric oxide synthase 1)
- RBPJ (recombination signal binding protein for immunoglobulin kappa J region)
- YWHAQ (tyrosine 3-monooxygenase/tryptophan 5-monooxygenase activation protein theta)
- GIT1 (GIT ArfGAP 1)
- CAMK4 (calcium/calmodulin dependent protein kinase IV)
- NEDD4 (NEDD4 E3 ubiquitin protein ligase)
- HDAC4 (histone deacetylase 4)
- GIT2 (GIT ArfGAP 2)
- NOTCH1 (notch receptor 1)
- HSP90AB1 (heat shock protein 90 alpha family class B member 1)
- PPP6R2 (protein phosphatase 6 regulatory subunit 2)
- CAMKK2 (calcium/calmodulin dependent protein kinase kinase 2)
- PLCG2 (phospholipase C gamma 2)
- ANKRD28 (ankyrin repeat domain 28)
- CAMKK1 (calcium/calmodulin dependent protein kinase kinase 1)
- CREBBP (CREB binding lysine acetyltransferase)
- CTNNB1 (catenin beta 1)
- CABIN1 (calcineurin binding protein 1)
- GAPDH (glyceraldehyde-3-phosphate dehydrogenase)
- ANKRD52 (ankyrin repeat domain 52)
